Gene set: atrioventricular
Species: Homo sapiens
Database: Harmonizome dataset GeneRIF Biological Term Annotations
Set type: biological term
Association: gene-biological term associations from literature-supported statements describing functions of genes
Measurement: association by literature curation

Genes (22):
SCN5A, TRPM4, NPPB, ADRA2B, TBX3, KCNN3, LAMP2, NOS3, PRKAG2, SMAD4, NR3C1, GATA4, KCNQ1, RNR2, DES, GJA1, GJD3, LMNA, NKX2-5, RYR2, TGFB3, CRELD1
